GO term: nitrogen utilization
Species: Candida tropicalis MYA-3404
Database: Gene Ontology annotations
Description: A series of processes that forms an integrated mechanism by which a cell or an organism detects the depletion of primary nitrogen source, usually ammonia, and then activates genes to scavenge the last traces of the primary nitrogen source and to transport and metabolize alternative nitrogen sources. The utilization process begins when the cell or organism detects nitrogen levels, includes the activation of genes whose products detect, transport or metabolize nitrogen-containing substances, and ends when nitrogen is incorporated into the cell or organism's metabolism.
Identifier: GO:0019740
Parent terms: is a response to nutrient levels; is a intracellular nitrogen homeostasis
Aspect: biological process
Evidence codes: IEA electronic annotation

Genes annotated directly: acts upstream of or within, IEA (5):
ARG81, CTRG_00918, DUR1,2, OPT1, UGA3
